# tRNA N1-guanine methylation

Organism: Saccharomyces cerevisiae S288C
Source: Gene Ontology annotations
Aspect: biological process
Evidence codes: IBA biological aspect of ancestor; IDA direct assay; IMP mutant phenotype

The process whereby a guanine in tRNA is methylated at position N1 of the guanine.

Genes annotated directly (2):
- TRM5 (tRNA (guanine) methyltransferase): involved in, IMP PMID:11226173; IDA PMID:17652090; IBA
- TRM10 (tRNA (guanine(9)-N(1))-methyltransferase): involved in, IBA

Identifier: GO:0002939
Parent terms: is a tRNA methylation
